Organism: Arabidopsis thaliana
Source: Gene Ontology annotations
Aspect: biological process
Evidence codes: IEA electronic annotation; IMP mutant phenotype

Genes annotated directly (2):
- CGR3 (uncharacterized protein): involved in, IMP PMID:27208234; IEA
- AT3G49720 (uncharacterized protein): involved in, IMP PMID:27208234; IEA

GO term: positive regulation of respiratory gaseous exchange
Any process that activates or increases the frequency, rate or extent of respiratory gaseous exchange.
Identifier: GO:1903942
Synonyms: up regulation of respiratory gaseous exchange; up-regulation of respiratory gaseous exchange; upregulation of respiratory gaseous exchange
Parent terms: is a regulation of respiratory gaseous exchange; is a positive regulation of multicellular organismal process
Regulates: positively regulates respiratory gaseous exchange by respiratory system
